PSMF1
Homo sapiens, Enrichr library huMAP

Set type: proteins that physically interact with the named protein or belong to its complex
Resource: http://proteincomplexes.org/

Genes (15):
FBXO7, PSMA1, PSMA3, PSMA5, PSMA6, PSMA7, PSMB1, PSMB2, PSMB3, PSMB5, PSMB7, PSMB9, PSME2, PSME4, PSMG2
